M16.68 Protein synthesis
Homo sapiens, BloodGen3 blood transcription modules

Module aggregate: A2
Method: co-expression across 16 blood transcriptome conditions

Genes (33):
- ABHD14B (abhydrolase domain containing 14B)
- ABI3 (ABI family member 3)
- APRT (adenine phosphoribosyltransferase)
- C8orf33 (chromosome 8 open reading frame 33)
- CRIP1 (cysteine rich protein 1)
- CRYL1 (crystallin lambda 1)
- EIF2S1 (eukaryotic translation initiation factor 2 subunit alpha)
- ERI3 (ERI1 exoribonuclease family member 3)
- ETS1 (ETS proto-oncogene 1, transcription factor)
- FOXP1 (forkhead box P1)
- GGA2 (golgi associated, gamma adaptin ear containing, ARF binding protein 2)
- GTPBP3 (GTP binding protein 3, mitochondrial)
- HLA-DMB (major histocompatibility complex, class II, DM beta)
- HLA-DRA (major histocompatibility complex, class II, DR alpha)
- INF2 (inverted formin 2)
- ITCH (itchy E3 ubiquitin protein ligase)
- MAGED1 (MAGE family member D1)
- MAL (mal, T cell differentiation protein (MAL blood group))
- HS.505676
- MTPAP (mitochondrial poly(A) polymerase)
- NPAT (nuclear protein, coactivator of histone transcription)
- POLM (DNA polymerase mu)
- PTPRO (protein tyrosine phosphatase receptor type O)
- RBM45 (RNA binding motif protein 45)
- RTN1 (reticulon 1)
- SCIMP (SLP adaptor and CSK interacting membrane protein)
- SLC35C1 (solute carrier family 35 member C1)
- SMYD2 (SET and MYND domain containing 2)
- SP140 (SP140 nuclear body protein)
- ST3GAL5 (ST3 beta-galactoside alpha-2,3-sialyltransferase 5)
- TAB1 (TGF-beta activated kinase 1 (MAP3K7) binding protein 1)
- TGIF2 (TGFB induced factor homeobox 2)
- UCHL5 (ubiquitin C-terminal hydrolase L5)
